Organism: Mus musculus
Source: Gene Ontology annotations
Aspect: molecular function
Evidence codes: IBA biological aspect of ancestor; IDA direct assay; IEA electronic annotation; IMP mutant phenotype; ISO sequence orthology; ISS sequence or structural similarity

Genes annotated directly (6):
- Slc66a1 (solute carrier family 66 member 1): enables, ISS; ISO; IEA
- Slc7a1: enables, IEA; ISO
- Slc7a6: enables, IEA; ISO
- Slc25a29 (solute carrier family 25 (mitochondrial carrier, palmitoylcarnitine transporter), member 29): enables, IMP PMID:19287344; ISS; IEA; ISO
- Slc7a3: enables, IDA PMID:9334265; ISO
- Slc7a7: enables, IMP PMID:17376816; IBA

Further genes annotated to more specific terms (14):
- Slc38a5 (solute carrier family 38, member 5)
- Slc47a2 (solute carrier family 47, member 2)
- AU018091 (expressed sequence AU018091)
- Slc47a1 (solute carrier family 47, member 1)
- Slc38a3 (solute carrier family 38, member 3)
- Slc15a4 (solute carrier family 15, member 4)
- Slc38a4 (solute carrier family 38, member 4)
- Slc22a2 (solute carrier family 22 (organic cation transporter), member 2)
- Slc25a15 (solute carrier family 25 (mitochondrial carrier ornithine transporter), member 15)
- Slc7a9
- Tmem44 (transmembrane protein 44)
- Slc7a2
- Slc25a2 (solute carrier family 25 (mitochondrial carrier, ornithine transporter) member 2)
- Slc38a9 (solute carrier family 38, member 9)

GO term: basic amino acid transmembrane transporter activity
Enables the transfer of basic amino acids from one side of a membrane to the other. Basic amino acids have side chains with a positive charge at pH 7.3.
Identifier: GO:0015174
Synonyms: basic amino acid permease activity
Parent terms: is a amino acid transmembrane transporter activity
Child terms with annotated genes: high-affinity basic amino acid transmembrane transporter activity (2); L-histidine transmembrane transporter activity (5); L-lysine transmembrane transporter activity (11); L-arginine transmembrane transporter activity (17); low-affinity basic amino acid transmembrane transporter activity (1); broad specificity neutral L-amino acid:basic L-amino acid antiporter activity (1)
